Gene group: Mcm2-7 complex (MCM2-7)
Species: Drosophila melanogaster
Database: FlyBase gene groups
Identifier: FBgg0001614

Members (6):
- dpa (disc proliferation abnormal)
- Mcm2 (Minichromosome maintenance 2)
- Mcm3 (Minichromosome maintenance 3)
- Mcm5 (Minichromosome maintenance 5)
- Mcm6 (Minichromosome maintenance 6)
- Mcm7 (Minichromosome maintenance 7)
